Organism: Rattus norvegicus
Source: miEAA, KEGG mature

microRNAs (11):
rno-miR-1-3p, rno-miR-132-3p, rno-miR-290, rno-miR-181d-3p, rno-miR-375-3p, rno-miR-30c-5p, rno-miR-145-5p, rno-miR-139-5p, rno-let-7a-5p, rno-miR-30e-5p, rno-miR-181a-5p

microRNA set: Circadian entrainment
